Extrachromosomal rDNA circle
Homo sapiens, Enrichr library Jensen COMPARTMENTS

Set type: proteins located in a subcellular compartment
Resource: http://compartments.jensenlab.org/

Genes (22):
ACSS2 BUB1 CDC14A CHEK2 KAT2A KAT2B KRT9 NOP2 PHB1 PHB2 POLI RAD21 RAD52 SIRT1 SIRT2 SIRT3 SIRT4 SIRT5 SIRT6 SIRT7 SKP1 WRN
